# integrin-mediated signaling pathway

Organism: Homo sapiens
Source: Harmonizome dataset GO Biological Process Annotations 2025
Set type: biological process
Association: gene-biological process associations from curated gene annotations
Measurement: association by literature curation

A series of molecular signals initiated by the binding of extracellular ligand to an integrin on the surface of a target cell, and ending with regulation of a downstream cellular process, e.g. transcription. (Gene Ontology, GO_0007229)

Genes (87):
ABL1 ADAM10 ADAM11 ADAM15 ADAM9 ADAMTS1 ADAMTS13 ANGPTL3 APOA1 BCAR1 CCM2 CD40LG CD47 CDC42 CDH17 CEACAM1 COL16A1 COL3A1 CUL3 DAB2 DOCK1 DST ERBIN FBLN1 FERMT2
FERMT3 FGR FN1 FYB1 FYB2 HCK ILK ISG15 ITGA1 ITGA10 ITGA11 ITGA2 ITGA2B ITGA3 ITGA4 ITGA5 ITGA6 ITGA7 ITGA8 ITGA9 ITGAD ITGAE ITGAL ITGAM ITGAV
ITGAX ITGB1 ITGB1BP1 ITGB2 ITGB3 ITGB4 ITGB5 ITGB6 ITGB7 ITGB8 ITGBL1 LAMA5 MADCAM1 MPIG6B MYH9 NEDD9 NME2 NRP1 PLEK PLPP3 PPP3CA PRAM1 PRKD1 PTK2 PTK2B
PTN PTPRA RCC2 SEMA7A SPNS1 SRC SYK TEC THY1 VTN ZNF304 ZYX

Link: http://amigo.geneontology.org/amigo/term/GO:0007229
